spermine biosynthesis
Mus musculus, MouseCyc, ConsensusPathDB

Genes (3):
- Sms (spermine synthase)
- Amd1 (S-adenosylmethionine decarboxylase 1)
- Amd2 (S-adenosylmethionine decarboxylase 2)
